Organism: Homo sapiens
Source: Enrichr library Jensen DISEASES
Set type: genes associated with a disease
Resource: http://diseases.jensenlab.org/

Genes (9):
- EP300 (EP300 lysine acetyltransferase)
- FDXR (ferredoxin reductase)
- FUS (FUS DNA/RNA binding protein)
- GPR180 (G protein-coupled receptor 180)
- KLHL40 (kelch like family member 40)
- SPX (spexin hormone)
- STOM (stomatin)
- WDR20 (WD repeat domain 20)
- ZDHHC2 (zDHHC palmitoyltransferase 2)

Gene set: locked-in syndrome
